Gene set: regulation of mitochondrial membrane permeability
Species: Homo sapiens
Database: Harmonizome dataset GO Biological Process Annotations 2015
Description: Any process that modulates the frequency, rate or extent of the passage or uptake of molecules by the mitochondrial membrane. (Gene Ontology, GO_0046902)
Link: http://amigo.geneontology.org/amigo/term/GO:0046902
Set type: biological process

Genes (28):
- ACAA2 (acetyl-CoA acyltransferase 2)
- ALKBH7 (alkB homolog 7, RNA demethylase)
- ATF2 (activating transcription factor 2)
- BAD (BCL2 associated agonist of cell death)
- BAK1 (BCL2 antagonist/killer 1)
- BAX (BCL2 associated X, apoptosis regulator)
- BCL2 (BCL2 apoptosis regulator)
- BCL2L1 (BCL2 like 1)
- BCL2L11 (BCL2 like 11)
- BID (BH3 interacting domain death agonist)
- BLOC1S2 (biogenesis of lysosomal organelles complex 1 subunit 2)
- BNIP3 (BCL2 interacting protein 3)
- BNIP3L (BCL2 interacting protein 3 like)
- CAMK2A (calcium/calmodulin dependent protein kinase II alpha)
- CNP (2',3'-cyclic nucleotide 3' phosphodiesterase)
- EYA2 (EYA transcriptional coactivator and phosphatase 2)
- HEBP2 (heme binding protein 2)
- HTT (huntingtin)
- MTCH2 (mitochondrial carrier 2)
- NAIF1 (nuclear apoptosis inducing factor 1)
- PMAIP1 (phorbol-12-myristate-13-acetate-induced protein 1)
- PPIF (peptidylprolyl isomerase F)
- RHOT1 (ras homolog family member T1)
- RHOT2 (ras homolog family member T2)
- RTL10 (retrotransposon Gag like 10)
- SLC9A1 (solute carrier family 9 member A1)
- THEM4 (thioesterase superfamily member 4)
- TP53 (tumor protein p53)
